Shc-EGFR complex
Mus musculus, Gene Ontology annotations

A protein complex that contains the epidermal growth factor receptor (EGFR) and the adaptor protein Shc, and is involved in linking EGFR activation to the p21-Ras pathway.

Identifier: GO:0070435
Parent terms: is a plasma membrane protein complex
Aspect: cellular component
Evidence codes: ISO sequence orthology

Genes annotated directly (1):
- Shc1 (src homology 2 domain-containing transforming protein C1): part of, ISO
